# RPT4

Organism: Saccharomyces cerevisiae
Source: YeastEnrichr library PPI Hubs BioGRID 2018
Set type: interaction partners of the named gene

Genes (81):
SEC18 ECM29 SSB1 RPN11 SEC2 UTP5 SPB4 RPC82 GYP5 NAB2 CDC3 RTG3 ARP2 ATG17 SIT4 RVB1 HSM3 RPN6 CIK1 UFD4 SHS1 MUM2 RPT6 CDC14 EST1
PHO4 PRE1 RAD23 SKP2 YAP1802 TIF4631 PUF3 TSC11 KAP104 RPT5 UBP3 TMA17 RPN1 MMS22 RPN7 UBP6 RVB2 DHH1 RPN14 FMP32 VAM6 NKP2 SPT16 TUB3 ESC1
UBC NAS6 SPT10 SBP1 SET2 VPH1 CSE4 HSP104 RPN8 NAT1 CDC5 NAS2 KRI1 CDC28 MLP2 RPN9 RPT2 RPN2 GAL4 RPN3 RPN5 END3 RPT1 RPN13 SEM1
RPN10 CDC31 RPT3 ERV25 BDF1 RPN12
